Organism: Homo sapiens
Source: Enrichr library Virus-Host PPI P-HIPSTer 2020
Set type: human proteins that interact, or are predicted to interact, with a virus or viral protein
Resource: http://phipster.org/

Genes (18):
APP ATM BRCA1 ESR1 GRB2 PCK1 SFN SRC STAT1 STAT3 SUMO2 UBC YWHAB YWHAE YWHAG YWHAH YWHAQ YWHAZ

Gene list: Human adenovirus 1 protease
